# abnormal aldosterone level

Organism: Mus musculus
Source: Mouse Genome Informatics, Mammalian Phenotype annotations of single-gene genotypes

anomaly in the concentration of the hormone that is secreted by the adrenal cortex and regulates sodium conservation and potassium secretion in the distal renal tubule

Genes whose perturbation gives this phenotype (2):
- Nr5a1 (nuclear receptor subfamily 5, group A, member 1): Nr5a1<tm1.1Hain>/Nr5a1<tm1.1Hain> PMID:21820362
- Agtr2 (angiotensin II receptor, type 2): Agtr2<tm1Tin>/Y PMID:12218346; Agtr2<tm1Tin>/Agtr2<tm1Tin> PMID:12218346

Further genes annotated to more specific terms (39):
Ren1 Kcne1 Pcmt1 Scnn1b Cul3 Star Npr1 Slc5a2 Vav3 Slc4a4 Strn Tgfb1 Cyp2c23 Pomc Cyp11b1 Kcne3 Hsd11b2 Nr3c1 Agt Sgk1 Slc9a3 Wnk4 Samd1 Clcn2 Bsnd
Ace Cldn7 Nr3c2 Cyp11a1 Stk39 Cyp11b2 Slc26a3 Kcnk3 Mc2r Vav2 Klhl3 Nedd4l Slc4a5 Dkk3

Identifier: MP:0011415
Parent terms: is a abnormal hormone level
Child terms with annotated genes: abnormal circulating aldosterone level (37); abnormal urine aldosterone level (3)
